Organism: Mus musculus
Source: Enrichr library MGI Mammalian Phenotype 2017
Set type: genes associated with a phenotype

Genes (11):
Cxcr4, Ece1, Ednra, Ift27, Invs, Tbx1, Nrp1, Pcsk5, Pitx2, Vangl2, Vegfa

Set: MP:0004159 double aortic arch
